Gene list: Meiosis
Organism: Homo sapiens
Source: Harmonizome dataset Reactome Pathways 2024
Set type: pathway
Association: protein-pathway associations from curated pathways
Measurement: association by literature curation
Link: https://reactome.org/PathwayBrowser/#/R-HSA-1500620

Genes (89):
- H2AC7 (H2A clustered histone 7)
- H2BC1 (H2B clustered histone 1)
- RBBP8 (RB binding protein 8, endonuclease)
- SYCE1 (synaptonemal complex central element protein 1)
- H2BC12L (H2B clustered histone 12 like)
- TERF2 (telomeric repeat binding factor 2)
- H2AC4 (H2A clustered histone 4)
- TERF2IP (TERF2 interacting protein)
- FKBP6 (FKBP prolyl isomerase family member 6 (inactive))
- BLM (BLM RecQ like helicase)
- RAD50 (RAD50 double strand break repair protein)
- H2AC6 (H2A clustered histone 6)
- MSH5 (mutS homolog 5)
- H2BC4 (H2B clustered histone 4)
- H2AX (H2A.X variant histone)
- RPA2 (replication protein A2)
- FIRRM (FIGNL1 interacting regulator of recombination and mitosis)
- STAG1 (STAG1 cohesin complex component)
- TOP3A (DNA topoisomerase III alpha)
- MLH1 (mutL homolog 1)
- MLH3 (mutL homolog 3)
- TINF2 (TERF1 interacting nuclear factor 2)
- RPA1 (replication protein A1)
- MRE11 (MRE11 double strand break repair nuclease)
- BRCA1 (BRCA1 DNA repair associated)
- SMC1B (structural maintenance of chromosomes 1B)
- H2BC9 (H2B clustered histone 9)
- H2AB1 (H2A.B variant histone 1)
- RAD21 (RAD21 cohesin complex component)
- LMNB1 (lamin B1)
- H2AC20 (H2A clustered histone 20)
- H2BC5 (H2B clustered histone 5)
- SMC1A (structural maintenance of chromosomes 1A)
- SUN2 (Sad1 and UNC84 domain containing 2)
- PRDM9 (PR/SET domain 9)
- H2BC14 (H2B clustered histone 14)
- ATM (ATM serine/threonine kinase)
- SUN1 (Sad1 and UNC84 domain containing 1)
- H3-4 (H3.4 histone, cluster member)
- SYCP3 (synaptonemal complex protein 3)
- PSMC3IP (PSMC3 interacting protein)
- SYNE2 (spectrin repeat containing nuclear envelope protein 2)
- ACD (ACD shelterin complex subunit and telomerase recruitment factor)
- SYCP2 (synaptonemal complex protein 2)
- TEX15 (testis expressed 15, meiosis and synapsis associated)
- H2BC3 (H2B clustered histone 3)
- SYCE3 (synaptonemal complex central element protein 3)
- H2BC17 (H2B clustered histone 17)
- DIDO1 (death inducer-obliterator 1)
- H2BC12 (H2B clustered histone 12)
- POT1 (protection of telomeres 1)
- UBE2I (ubiquitin conjugating enzyme E2 I)
- H2AC14 (H2A clustered histone 14)
- SMC3 (structural maintenance of chromosomes 3)
- SYNE1 (spectrin repeat containing nuclear envelope protein 1)
- TEX12 (testis expressed 12)
- H2BC11 (H2B clustered histone 11)
- H2BC26 (H2B clustered histone 26)
- H2BC15 (H2B clustered histone 15)
- MND1 (meiotic nuclear divisions 1)
- CDK2 (cyclin dependent kinase 2)
- RPA3 (replication protein A3)
- BRCA2 (BRCA2 DNA repair associated)
- FIGNL1 (fidgetin like 1)
- REC8 (REC8 meiotic cohesin complex component)
- NBN (nibrin)
- H2AJ (H2A.J histone)
- SYCP1 (synaptonemal complex protein 1)
- RAD51 (RAD51 recombinase)
- LMNA (lamin A/C)
- H2AC18 (H2A clustered histone 18)
- STAG3 (STAG3 cohesin complex component)
- SYCE2 (synaptonemal complex central element protein 2)
- H2AZ2 (H2A.Z variant histone 2)
- H4C1 (H4 clustered histone 1)
- DMC1 (DNA meiotic recombinase 1)
- RAD51C (RAD51 paralog C)
- H3-3A (H3.3 histone A)
- H2BC13 (H2B clustered histone 13)
- TERF1 (telomeric repeat binding factor 1)
- HSPA2 (heat shock protein family A (Hsp70) member 2)
- STAG2 (STAG2 cohesin complex component)
- SPO11 (SPO11 initiator of meiotic double strand breaks)
- MSH4 (mutS homolog 4)
- ATR (ATR checkpoint kinase)
- H3C8 (H3 clustered histone 8)
- H2BC21 (H2B clustered histone 21)
- CDK4 (cyclin dependent kinase 4)
- H3C15 (H3 clustered histone 15)
